# transcription by RNA polymerase II

Organism: Candidozyma auris
Source: Gene Ontology annotations
Aspect: biological process
Evidence codes: IEA electronic annotation

The synthesis of RNA from a DNA template by RNA polymerase II (RNAP II), originating at an RNA polymerase II promoter. Includes transcription of messenger RNA (mRNA) and certain small nuclear RNAs (snRNAs).

Genes annotated directly: acts upstream of or within, IEA (4):
- B9J08_001557
- CJI97_000680
- B9J08_003721
- CJI97_000535

Further genes annotated to more specific terms (34):
B9J08_000215, B9J08_000704, B9J08_001192, B9J08_001354, B9J08_001378, B9J08_001396, B9J08_001773, B9J08_002580, B9J08_002898, B9J08_003182, B9J08_003425, B9J08_003545, B9J08_003717, B9J08_003842, B9J08_003861, B9J08_003862, B9J08_003915, B9J08_003940, B9J08_004025, B9J08_004340, B9J08_004402, B9J08_004980, B9J08_005113, B9J08_005384, CJI97_000142,
CJI97_001179, CJI97_002434, CJI97_003618, CJI97_003915, CJI97_003999, CJI97_005318, GCN5, RPB1, RPB2

Identifier: GO:0006366
Synonyms: transcription from Pol II promoter; transcription from RNA polymerase II promoter
Parent terms: is a DNA-templated transcription
Child terms with annotated genes: transcription initiation at RNA polymerase II promoter (28); transcription elongation by RNA polymerase II (4); termination of RNA polymerase II transcription (4)
